Stomach_Subramanian04_49genes_KITexon11mutant
Homo sapiens, GeneSigDB

Table 2a. SAM for GIST mutants: First 50 genes with highest differential expression in KIT exon 11 mutant GISTs Input parameters for SAM analysis: imputation engine is 10 nearest neighbor imputer; data type is two class-unpaired data; data are in log scale; number of permutations is 100; RNG seed is 1234567; delta fold changes are 0.31488 (KIT exon 11)  0.36226 (KIT exon 9) and 0.25929 (PDGFRA)

Tissue: Stomach
Study organism: Human
Platform: Custom cDNA Array
Source paper: PMID 15326474, Table2a1

Genes (38):
AUTS2 AR CRISPLD1 TSHZ1 COL8A1 GRIN3A MYCN C1QTNF7 SNCAIP CAPN6 CCKBR DPP4 LCN2 BLVRB WWP2 GLT1D1 PTPRD RGS5 SYTL4 GUCY1A1 PPP2R3A CAPNS2 SQOR DIO2 PTGER3
MAOA EHD4 FLRT2 DPT BMPR1A GJC2 ROBO2 B3GAT1 EFS CIT SH3BGR TSPAN12 CD34
